# ACVR1.ALK2 (activin A receptor type 1)

Organism: Homo sapiens
Source: PTMsigDB
Category: kinase substrate sites from in vitro kinase-to-phosphosite screens

Substrates and sites (123):
- AARSD1 (alanyl-tRNA synthetase domain containing 1): S174
- ABCF1 (ATP binding cassette subfamily F member 1): S595
- ACTB (actin beta): S365
- AIFM1 (apoptosis inducing factor mitochondria associated 1): S114
- AKAP8 (A-kinase anchoring protein 8): T681
- ALDOA (aldolase, fructose-bisphosphate A): S17; T52
- APEH (acylaminoacyl-peptide hydrolase): S185
- APEX1 (apurinic/apyrimidinic endodeoxyribonuclease 1): T19
- ATP2B1 (ATPase plasma membrane Ca2+ transporting 1): S1119; T1129
- ATP5F1A (ATP synthase F1 subunit alpha): S65; S52
- BUB1 (BUB1 mitotic checkpoint serine/threonine kinase): S307; T306
- C1QBP (complement C1q binding protein): S213
- CALR (calreticulin): S195
- CAPRIN1 (cell cycle associated protein 1): T306
- CARS1 (cysteinyl-tRNA synthetase 1): S388
- CAST (calpastatin): S456
- CDV3 (CDV3 homolog): T4
- CLIC1 (CLIC family member 1): T155
- CLNS1A (chloride nucleotide-sensitive channel 1A): S102
- COPB1 (coat protein complex I subunit beta 1): T507
- CSE1L (chromosome segregation 1 like): S366
- CTPS1 (CTP synthase 1): S574
- DCPS (decapping enzyme, scavenger): S24; S72
- DDX54 (DEAD-box helicase 54): S644
- DEK (DEK proto-oncogene): S196; S197; S272
- DHX16 (DEAH-box helicase 16): S106; S107
- DNAJC2 (DnaJ heat shock protein family (Hsp40) member C2): S60; S63
- DYNLL1 (dynein light chain LC8-type 1): S14
- EEF1D (eukaryotic translation elongation factor 1 delta): S70; T73
- EIF2S2 (eukaryotic translation initiation factor 2 subunit beta): T111
- EIF3C (eukaryotic translation initiation factor 3 subunit C): S178; S39
- EIF3J (eukaryotic translation initiation factor 3 subunit J): T33
- EIF5B (eukaryotic translation initiation factor 5B): S190; S113
- ELAC2 (elaC ribonuclease Z 2): S212
- GAPVD1 (GTPase activating protein and VPS9 domains 1): S576
- HDAC1 (histone deacetylase 1): S421; S393
- HDAC2 (histone deacetylase 2): S392; S394
- HDGF (heparin binding growth factor): S239; T225
- HDGFL2 (HDGF like 2): S399; S370
- HDLBP (high density lipoprotein binding protein): S35
- HMGCS1 (3-hydroxy-3-methylglutaryl-CoA synthase 1): S516
- HNRNPDL (heterogeneous nuclear ribonucleoprotein D like): S8
- HSP90AA1 (heat shock protein 90 alpha family class A member 1): S263
- HSP90B1 (heat shock protein 90 beta family member 1): S306; S439
- HSPA5 (heat shock protein family A (Hsp70) member 5): T648
- HSPB1 (heat shock protein family B (small) member 1): T180
- IFI27L1 (interferon alpha inducible protein 27 like 1): S5
- ILF2 (interleukin enhancer binding factor 2): S385
- INF2 (inverted formin 2): T1179
- KPNA4 (karyopherin subunit alpha 4): S60
- LARP1 (La ribonucleoprotein 1, translational regulator): S550; S554
- LIMCH1 (LIM and calponin homology domains 1): S29
- MAPK1IP1L (mitogen-activated protein kinase 1 interacting protein 1 like): S6
- MCM3 (minichromosome maintenance complex component 3): S704; S711
- MCM7 (minichromosome maintenance complex component 7): S314
- MFAP1 (microfibril associated protein 1): S133
- NAA10 (N-alpha-acetyltransferase 10, NatA catalytic subunit): S201
- NAP1L1 (nucleosome assembly protein 1 like 1): S10; T27
- NAP1L4 (nucleosome assembly protein 1 like 4): S12; S121; T117
- NDRG3 (NDRG family member 3): S285
- NMD3 (NMD3 ribosome export adaptor): T470
- OTUB1 (OTU deubiquitinase, ubiquitin aldehyde binding 1): S16
- OTUD4 (OTU deubiquitinase 4): S958
- OXSR1 (oxidative stress responsive kinase 1): S339
- P4HB (prolyl 4-hydroxylase subunit beta): S427; S88
- PARK7 (Parkinsonism associated deglycase): S57
- PARP1 (poly(ADP-ribose) polymerase 1): S542
- PDIA4 (protein disulfide isomerase family A member 4): S468
- PGM1 (phosphoglucomutase 1): S477
- PGM2L1 (phosphoglucomutase 2 like 1): S175
- PGRMC2 (progesterone receptor membrane component 2): S208; T211
- PKM (pyruvate kinase M1/2): S346
- PKN2 (protein kinase N2): S542
- PLA2G4A (phospholipase A2 group IVA): S454
- PLCL2 (phospholipase C like 2): T458
- PLIN3 (perilipin 3): S93
- PPP1R2 (protein phosphatase 1 regulatory inhibitor subunit 2): S122
- PPP6R3 (protein phosphatase 6 regulatory subunit 3): S537
- PRPF40A (pre-mRNA processing factor 40A): S908; S911
- PSMA3 (proteasome 20S subunit alpha 3): S243
- PTGES3 (prostaglandin E synthase 3): S113
- RBBP7 (RB binding protein 7, chromatin remodeling factor): S354
- RCN2 (reticulocalbin 2): T137
- RETREG3 (reticulophagy regulator family member 3): S118
- RIOK1 (RIO kinase 1): S21
- RIOK2 (RIO kinase 2): S332; S337
- RPLP0 (ribosomal protein lateral stalk subunit P0): S242
- RPS18 (ribosomal protein S18): T60
- SET (SET nuclear proto-oncogene): S140
- SF3A1 (splicing factor 3a subunit 1): S359
- SF3B1 (splicing factor 3b subunit 1): S322
- SHTN1 (shootin 1): S473
- SLC16A3 (solute carrier family 16 member 3): S464
- SLC7A6OS (solute carrier family 7 member 6 opposite strand): S308
- SQSTM1 (sequestosome 1): S276
- SRP72 (signal recognition particle 72): S463
- ST13 (ST13 Hsp70 interacting protein): S75; S79
- STRAP (serine/threonine kinase receptor associated protein): S325; S351
- SURF2 (surfeit 2): T190
- SYAP1 (synapse associated protein 1): S313
- TARS1 (threonyl-tRNA synthetase 1): S39
- TBC1D4 (TBC1 domain family member 4): S304
- TCOF1 (treacle ribosome biogenesis factor 1): S88
- TIMM44 (translocase of inner mitochondrial membrane 44): S193
- TMOD3 (tropomodulin 3): T27
- TNPO1 (transportin 1): T327
- TRIM28 (tripartite motif containing 28): S479
- TRMT112 (tRNA methyltransferase activator subunit 11-2): T118
- TUBB (tubulin beta class I): T55
- TUBB4B (tubulin beta 4B class IVb): T55
- TYSND1 (trypsin like peroxisomal matrix peptidase 1): S171
- UFD1 (ubiquitin recognition factor in ER associated degradation 1): S209
- USO1 (USO1 vesicle transport factor): S952
- USP10 (ubiquitin specific peptidase 10): S624
- USP14 (ubiquitin specific peptidase 14): S457
- USP47 (ubiquitin specific peptidase 47): S815
- VIM (vimentin): S459; S299
- WASHC2C (WASH complex subunit 2C): S975
- YBX1 (Y-box binding protein 1): S313; S174
- YBX3 (Y-box binding protein 3): S369; S370; S204
- YWHAB (tyrosine 3-monooxygenase/tryptophan 5-monooxygenase activation protein beta): S39; S212
- ZC3H15 (zinc finger CCCH-type containing 15): S231
- ZRANB2 (zinc finger RANBP2-type containing 2): S120; S188
